# myoepithelial cell of bronchus submucosal gland, lung

Organism: Homo sapiens
Source: Human Reference Atlas ASCT+B tables
Organ: lung

Gene markers (9):
- ACTA2 (actin alpha 2, smooth muscle)
- CDH1 (cadherin 1)
- CNN1 (calponin 1)
- ELF3 (E74 like ETS transcription factor 3)
- EPCAM (epithelial cell adhesion molecule)
- FXYD3 (FXYD domain containing ion transport regulator 3)
- KRT14 (keratin 14)
- KRT5 (keratin 5)
- MYH11 (myosin heavy chain 11)

Protein markers (2):
- ACTA2 (actin alpha 2, smooth muscle)
- TP63 (tumor protein p63)

Located in: submucosal gland acinus
